microRNA set: nephron tubule formation (GO:0072079)
Species: Mus musculus
Database: miEAA, GO Annotations indirect mature

microRNAs (8):
mmu-miR-200a-3p, mmu-miR-690, mmu-miR-203-5p, mmu-miR-324-3p, mmu-miR-680, mmu-miR-9-5p, mmu-miR-434-3p, mmu-miR-185-5p
